# integral component of mitochondrial inner membrane (GO:0031305)

Organism: Danio rerio
Source: FishEnrichr library GO Cellular Component 2018
Set type: genes annotated to a Gene Ontology cellular component

Genes (24):
- agk (acylglycerol kinase)
- coa3a (cytochrome C oxidase assembly factor 3a)
- coq2 (coenzyme Q2, polyprenyltransferase)
- dnajc11a (DnaJ heat shock protein family (Hsp40) member C11a)
- etfdh (electron transfer flavoprotein dehydrogenase)
- mcu (mitochondrial calcium uniporter)
- mcur1 (mitochondrial calcium uniporter regulator 1)
- mpc1 (mitochondrial pyruvate carrier 1)
- mpc2a (mitochondrial pyruvate carrier 2a)
- mpc2b (mitochondrial pyruvate carrier 2b)
- pet100 (PET100 cytochrome c oxidase chaperone)
- sco2 (synthesis of cytochrome C oxidase 2)
- si:dkey-78l4
- slc25a19 (solute carrier family 25 member 19)
- slc25a3a (solute carrier family 25 member 3a)
- slc25a3b (solute carrier family 25 member 3b)
- smdt1b (single-pass membrane protein with aspartate-rich tail 1b)
- timm17a (translocase of inner mitochondrial membrane 17 homolog A (yeast))
- timm17b (translocase of inner mitochondrial membrane 17 homolog B (yeast))
- timm23a (translocase of inner mitochondrial membrane 23 homolog a (yeast))
- timm23b (translocase of inner mitochondrial membrane 23 homolog b (yeast))
- tmem11 (transmembrane protein 11)
- tmem177 (transmembrane protein 177)
- uqcc3 (ubiquinol-cytochrome c reductase complex assembly factor 3)
